Organism: Homo sapiens
Source: MSigDB 2026.2.Hs, GO molecular function

Members (184):
ACKR1, ACKR2, ACKR3, ACKR4, C3AR1, C5AR1, C5AR2, CCR1, CCR10, CCR2, CCR3, CCR4, CCR5, CCR6, CCR7, CCR8, CCR9, CCRL2, CD160, CD200R1, CD247, CD3D, CD3E, CD3G, CD4,
CD44, CD74, CMKLR1, CNTFR, CR1, CR2, CRLF1, CRLF2, CSF2RA, CSF2RB, CSF3R, CTSH, CX3CR1, CXCR1, CXCR2, CXCR3, CXCR4, CXCR5, CXCR6, EBI3, EPOR, F3, FCAR, FCER1A, FCER1G,
FCER2, FCGR1A, FCGR1BP, FCGR2A, FCGR2B, FCGR2C, FCGR3A, FCGR3B, FCMR, FLT3, FPR1, FPR2, FPR3, FZD4, GFRA1, GFRA2, GFRA3, GFRA4, GFRAL, GHR, GP6, GPR17, GPR25, GPR32, GPR32P1,
GPR33, GPR35, GPR75, HLA-DOA, HLA-DOB, HLA-DPA1, HLA-DQA1, HLA-DQA2, HLA-DQB1, HLA-DQB2, HLA-DRB3, IFNAR1, IFNAR2, IFNGR1, IFNGR2, IFNLR1, IL10RA, IL10RB, IL11RA, IL12B, IL12RB1, IL12RB2, IL13RA1, IL13RA2, IL15RA,
IL17RA, IL17RB, IL17RC, IL17RD, IL17RE, IL17REL, IL18R1, IL18RAP, IL1R1, IL1R2, IL1RAP, IL1RAPL2, IL20RA, IL20RB, IL21R, IL22RA1, IL22RA2, IL23R, IL27RA, IL2RA, IL2RB, IL2RG, IL31RA, IL33R, IL36R,
IL3RA, IL4R, IL5RA, IL6R, IL6ST, IL7R, IL9R, KIR2DL1, KIR2DL2, KIR2DL3, KIR2DL4, KIR2DL5A, KIR2DL5B, KIR2DS1, KIR2DS2, KIR2DS3, KIR2DS4, KIR2DS5, KIR3DL1, KIR3DL2, KIR3DL3, KIR3DS1, KIR3DX1, KLRC1, KLRC2,
KLRC3, KLRC4, KLRC4-KLRK1, KLRD1, KLRF1, KLRK1, LAIR1, LAIR2, LEPR, LIFR, LILRA1, LILRA2, LILRA3, LILRA4, LILRA5, LILRA6, LILRB1, LILRB2, LILRB3, LILRB4, LILRB5, MAS1, MFSD6, MPL, MR1,
MRGPRX1, MRGPRX2, NCR1, NCR3, OSMR, PIGR, PRLR, TRAC, XCR1

Gene list: GOMF_IMMUNE_RECEPTOR_ACTIVITY
immune receptor activity
Exact source: GO:0140375
